Transcription factor: ZNF233 (zinc finger protein 233)
Species: Homo sapiens
Database: ChEA3 tissue library, retina
Content: genes co-expressed with the factor in samples of this tissue

Co-expressed genes (300):
CLEC17A, AADACL3, MTCYBP5, PIWIL3, RP11-382D8.5, C1orf87, AGXT, CUBNP3, KLK3, ANKRD62, NIBAN3, BRDT, RP11-574E24.3, CPHL1P, MTATP6P20, CYP4F12, RP11-266I3.1, OR7D2, SLC5A11, POTED, AC069513.1, GSDMA, SNTN, OR6K2, C3P1,
MGAT4D, NPAP1P4, HOXB13, SIGLEC20P, TRAV12-1, NOS2P3, ILDR1, LY6G6E, TREML1, LILRA1, GPR141, TDRD1, ASB18, GUCY1B2, PLEKHS1, C18orf63, RPL12P45, UBASH3A, CDH26, APOC2, MPL, MORC1, RP11-153I24.5, HERC2P4, HLA-DRB9,
CYP2B6, OR4Q2, FAM186A, MTND5P23, ADGRD2, MTND2P18, MTND2P11, NBPF5P, WFDC6, ZSWIM5P3, DNM1P46, AC144838.2, POU5F1P2, RP11-728D14.6, PRNT, MTCYBP15, OR1E2, RP11-814E24.1, RP1-43O17.2, MTND6P11, RP13-526J3.1, OLA1P2, SDR9C7, OR7G3, AC008132.13,
HSD3BP3, NLRP8, TG, RP11-1217F2.21, BTG4, AC016696.1, C5AR2, MTCO3P18, RP11-324J13.3, B3GALT5, MAPK6P2, C22orf42, DCSTAMP, MOGAT2, CYP2A7, KIR2DS4, OR10D4P, RP11-583F24.7, CST5, TAAR5, FAM166AP1, CAPN11, HMGB1P39, CCR2, PYHIN1,
CTSW, RP11-421K23.1, CH17-125A10.1, OR51A3P, NPAP1P3, TRIM53AP, ANKRD30A, SPATA31B1P, AC092601.1, CHIA, RP5-1068H6.1, CYP4A11, MPIG6B, CEACAM22P, ZNF556, FAR2P4, MTND4LP31, KRTAP15-1, GAPDHP47, MTCO3P17, CDC27P1, IGFN1, IGLCOR22-2, KLKP1, CFAP144P1,
AC136289.1, ELL2P4, CYP4F9P, RP11-665E10.5, SNX20, POTEG, FETUB, CTB-159G17.3, TRAV12-2, MAS1, TGM7, KRT26, TMEM174, USP18, XXBAC-BPG299F13.16, RP11-1360M22.10, SIGLEC31P, RP11-270B14.1, MTND5P31, PRR27, RP5-1009N12.1, ITGAL, MTCO1P8, OR8B2, ELF5,
OR5BB1P, RP11-474O21.2, RPS27P18, C10orf71, MIA2, CD1C, OCM, RP11-686D22.10, RP11-557C9.1, ART2BP, AC105339.1, VWA5B1, REM1, AC007875.2, OR5H6, RP11-492C2.1, RP11-736K12.1, FBXO39, SPINK9, OR1D2, TRAV8-5, OR5BD1P, GLYCAM1, SPDYE11, OR8B8,
MUC12, RCSD1, RP11-10F11.2, RBMY1A1, FCGR2B, FBXW10, GP2, SPINT3, RP11-613G13.1, GATA4, C1QTNF9, FRMD1, RP11-144M17.1, TCP11X3P, OPN5, CSF2RA, RP11-321E2.5, RPL39P28, MTCO3P9, VN1R68P, OR2T11, ATP1A4, PAGE2, USP17L2, TSPY8,
RP11-358N4.6, TXNDC8, ATP6V0E1P4, RP11-98J23.1, CHP2, LACRT, TUBBP11, OR2B8, RPS29P13, GOLGA6L16P, RP11-255B23.1, RP11-247I13.6, KRT2, AKR1D1, AC004824.1, AC004824.2, RP3-369A17.2, ZDHHC14, IYD, RP11-849H4.2, TMEM106A, OPRM1, BPI, KCTD19, HAO1,
KCNA10, RP11-173M1.3, RP11-286N22.8, RP11-182E14.1, GML, VN2R9P, OR5D13, MORN3, ASB4, INSL4, C9, MTCO2P6, OR51C4P, HSFY1P1, FRG2HP, COL11A2P1, ALOX12P2, OR7E94P, MTND4P2, DTHD1, NOS1, PRAMEF14, DIPK2B, FPR1, REDIC1,
IDO2, DNTT, OR56A4, IL12RB1, CA5A, TMC3, NANOGP1, SPATA2P1, REG1CP, TRAV34, GOLGA6B, OR2N1P, PLA2G2C, MTCYBP9, SCGB1D4, RP11-332P22.2, FAM153CP, AL353898.1, FAM120C, ACOXL, RP11-963H4.2, FRG2DP, PNLIPRP1, MEP1B, RP11-844G16.1,
CCL15, PRAMEF27, KNG1, OR11M1P, RFPL3, MUCL1, SACK1F, RP11-415D17.1, CYP2C19, CTD-2008O4.1, MTND5P17, TRIM77BP, MTND5P27, PGA3, CD300LG, SPATA31E3P, SPDYE3, CD86, OR4K15, OR4A18P, C12orf42, LINC02914, CTD-2355J17.2, CTD-3020H12.3, SSX5
